Organism: Homo sapiens
Source: Enrichr library Reactome 2022
Set type: genes taking part in a curated pathway
Resource: https://reactome.org/download-data

Genes (33):
- ALDOB (aldolase, fructose-bisphosphate B)
- ARSB (arylsulfatase B)
- DCXR (dicarbonyl and L-xylulose reductase)
- G6PC1 (glucose-6-phosphatase catalytic subunit 1)
- G6PC3 (glucose-6-phosphatase catalytic subunit 3)
- GAA (alpha glucosidase)
- GALNS (galactosamine (N-acetyl)-6-sulfatase)
- GBE1 (1,4-alpha-glucan branching enzyme 1)
- GLB1 (galactosidase beta 1)
- GNS (glucosamine (N-acetyl)-6-sulfatase)
- GUSB (glucuronidase beta)
- GYG1 (glycogenin 1)
- GYG2 (glycogenin 2)
- GYS1 (glycogen synthase 1)
- GYS2 (glycogen synthase 2)
- HGSNAT (heparan-alpha-glucosaminide N-acetyltransferase)
- IDS (iduronate 2-sulfatase)
- IDUA (alpha-L-iduronidase)
- KHK (ketohexokinase)
- LCT (lactase)
- NAGLU (N-acetyl-alpha-glucosaminidase)
- NHLRC1 (NHL repeat containing E3 ubiquitin protein ligase 1)
- PMEL (premelanosome protein)
- PPP1R3C (protein phosphatase 1 regulatory subunit 3C)
- RPIA (ribose 5-phosphate isomerase A)
- RPS27A (ribosomal protein S27a)
- SGSH (N-sulfoglucosamine sulfohydrolase)
- SLC37A4 (solute carrier family 37 member 4)
- SPAM1 (sperm adhesion molecule 1)
- TALDO1 (transaldolase 1)
- UBA52 (ubiquitin A-52 residue ribosomal protein fusion product 1)
- UBB (ubiquitin B)
- UBC (ubiquitin C)

Set: Diseases Of Carbohydrate Metabolism R-HSA-5663084
